# regulation of vascular endothelial growth factor signaling pathway

Organism: Gallus gallus
Source: Gene Ontology annotations
Aspect: biological process
Evidence codes: IBA biological aspect of ancestor; IEA electronic annotation

Any process that modulates the frequency, rate or extent of vascular endothelial growth factor signaling pathway.

Genes annotated directly (2):
- DLL1 (delta like canonical Notch ligand 1): involved in, IEA
- CD63 (CD63 molecule): involved in, IBA; IEA

Further genes annotated to more specific terms (14):
- A0A8V0ZI40
- ITGB3 (integrin subunit beta 3)
- SPRY2 (sprouty RTK signaling antagonist 2)
- GREM1 (gremlin 1, DAN family BMP antagonist)
- JCAD (junctional cadherin 5 associated)
- ROBO1 (roundabout guidance receptor 1)
- SEMA6A (semaphorin 6A)
- SMOC2 (SPARC related modular calcium binding 2)
- DAB2IP (DAB2 interacting protein)
- NR2F2 (nuclear receptor subfamily 2 group F member 2)
- PROX1 (prospero homeobox 1)
- CCBE1 (collagen and calcium binding EGF domains 1)
- ADGRG1 (adhesion G protein-coupled receptor G1)
- ITGB1 (integrin subunit beta 1)

Identifier: GO:1900746
Synonyms: regulation of vascular endothelial growth factor signalling pathway; regulation of VEGF signaling; regulation of VEGF-activated signaling pathway
Parent terms: is a regulation of signal transduction; is a regulation of cellular response to vascular endothelial growth factor stimulus
Regulates: regulates vascular endothelial growth factor signaling pathway
Child terms with annotated genes: negative regulation of vascular endothelial growth factor signaling pathway (4); positive regulation of vascular endothelial growth factor signaling pathway (10)
